CEP83 (Homo sapiens): relations recorded in curated interaction databases

CEP83 interacts with ABTB3 (IntAct/BioGRID) [PMID 26638075]; ATF4 (IntAct/BioGRID) [PMID 32296183]; BMI1 (IntAct) [PMID 34316702]; CBFA2T2 (IntAct/BioGRID) [PMID 32296183]; CEP170P1 (IntAct/BioGRID) [PMID 26496610]; CEP63 (IntAct) [PMID 35709258]; CKAP5 (IntAct/BioGRID) [PMID 28514442, 33961781]; CLIP3 (IntAct/BioGRID) [PMID 32296183]; DVL1 (IntAct/BioGRID) [PMID 26638075]; EHHADH (IntAct/BioGRID) [PMID 32296183]; ESR1 (IntAct/BioGRID) [PMID 31527615]; FGFR1OP2 (IntAct/BioGRID) [PMID 26496610]; H1-4 (IntAct/BioGRID) [PMID 30021884]; H1-5 (IntAct/BioGRID) [PMID 30021884]; HMG20A (IntAct/BioGRID) [PMID 28514442, 33961781]; HNF4A (BIND) [PMID 14988562]; JRKL (IntAct/BioGRID) [PMID 26496610]; KIF14 (BioGRID) [PMID 31586073]; LZTS1 (IntAct/BioGRID) [PMID 32296183]; MAX (BIND) [PMID 12808131]; MIS18A (IntAct/BioGRID) [PMID 26638075]; MYC (BIND) [PMID 12808131]; MYH9 (IntAct/BioGRID) [PMID 26496610]; NEDD1 (IntAct/BioGRID) [PMID 26638075]; NPM1 (BioGRID) [PMID 30532072].
CEP83 interacts with PALLD (IntAct/BioGRID) [PMID 26638075]; PML (BioGRID) [PMID 30532072]; POTEB (IntAct) [PMID 28514442]; POTEB2 (BioGRID) [PMID 28514442, 33961781]; POTEC (IntAct/BioGRID) [PMID 28514442, 33961781]; PRC1 (BioGRID) [PMID 31586073]; PSMC1 (IntAct/BioGRID) [PMID 26496610]; PSMC5 (IntAct/BioGRID) [PMID 28514442, 33961781]; RARA (BioGRID) [PMID 30532072]; RBM15B (BioGRID) [PMID 33961781]; REPIN1 (BioGRID) [PMID 33961781]; RUNX1T1 (IntAct/BioGRID) [PMID 32296183]; SCN3A (IntAct/BioGRID) [PMID 26638075]; SH3GLB2 (IntAct/BioGRID) [PMID 26638075]; TAF1 (BIND) [PMID 12808131]; TP63 (IntAct/BioGRID) [PMID 26638075]; TUBA8 (BioGRID) [PMID 32296183]; UBC (BioGRID) [PMID 23314748]; USP7 (IntAct/BioGRID) [PMID 28514442, 33961781]; VAPA (IntAct/BioGRID) [PMID 30021884]; VAPB (IntAct/BioGRID) [PMID 30021884]; VPS33B (BioGRID) [PMID 29778605]; YES1 (IntAct/BioGRID) [PMID 32296183].